Organism: Homo sapiens
Source: Harmonizome dataset GeneRIF Biological Term Annotations
Set type: biological term
Association: gene-biological term associations from literature-supported statements describing functions of genes
Measurement: association by literature curation

Genes (395):
ABCA1, ABCA12, ABCC2, ABCD1, ABHD5, ACVR1, ADAM12, ADAMTS13, ADIPOQ, AFDN, AGER, AGL, AGPAT2, AHR, AHSG, AIM2, AKT1, ALDH2, ALDH3A2, ALDH5A1, ALOX12, ALOX12B, ANXA7, APAF1, APOA1,
APOA5, APOE, APRT, APTX, ARID1A, ARRB2, ARSA, ASAH1, ATG16L1, ATM, ATR, B4GALT7, BAIAP2, BAP1, BAX, BBC3, BDNF, BMPR2, BRCA1, BRMS1, BSCL2, BST1, BTK, C5, CACNA1F,
CALCRL, CAMKK2, CARTPT, CASP3, CASP7, CAV1, CBLIF, CBS, CCL5, CCNL2, CCR2, CCR5, CD19, CD1D, CD24, CD247, CD274, CD40, CD40LG, CD44, CD55, CD59, CDIPT, CDK10, CDKN1A,
CDKN1B, CES1, CETP, CFD, CFTR, CHEK2, CLDN5, COA5, CREB1, CREBBP, CSF1R, CSF2, CTSB, CYP21A2, CYP27B1, CYP2C9, CYP2D6, CYP3A4, CYTH2, DAB2, DCN, DCXR, DDB2, DEFB103B, DHODH,
DKC1, DMD, DNM1L, DPP4, DPYD, DRD2, DROSHA, DYSF, EBI3, EDN1, EIF2AK2, EMD, ERBB2, ERCC4, ERCC6, ESR2, ETV6, F11, F13A1, F2RL2, F5, F9, FANCC, FAS, FGF23,
FH, FLCN, FLG, FTL, FUT2, FXN, G6PD, GABRA4, GABRD, GAD1, GADD45B, GAMT, GATA1, GATA2, GATC, GBA1, GBE1, GCG, GFI1, GH1, GHR, GLA, GLB1, GRB2, GRIA2,
GRIN2A, GSK3A, GSK3B, GSTM1, GSTM3, GSTP1, GTF2H4, GZMB, HAMP, HBA2, HBB, HCCS, HCRT, HDAC2, HDAC7, HEXA, HGD, HGSNAT, HLA-DRB1, HMGCL, HOXA11, HPRT1, HSP90B1, HTR2A, HTRA2,
IDO1, IFNG, IGF1, IGF1R, IGF2, IGFBP3, IKBKG, IKZF3, IL10, IL12RB1, IL13, IL15, IL18, IL18R1, IL1B, IL1RN, IL2, IL27, IL4, IL6, ITGAV, ITGB1, ITGB3, JUN, KAT2B,
KCNA3, KCNH2, KCNK2, KDM8, KEL, KHDRBS1, KIF2C, KRAS, LACRT, LAMA2, LAMC1, LAMP2, LCAT, LDLR, LEPQTL1, LGALS3, LHCGR, LIG4, LIPC, LMNA, LRP1, LRP8, LY96, MAD2L1, MAPK8,
MAPT, MBL2, MC4R, MCHR1, MDM2, MEPE, MFN2, MGMT, MIR133B, MLH1, MME, MMP11, MRC2, MRE11, MSH3, MSH6, MT2A, MTHFR, MTOR, MUC16, MYD88, NABP2, NBN, NCF1, NDRG1,
NFATC2, NOS3, NOTCH1, NSDHL, NTRK2, NUP62, OCTN3, OGG1, OXSR1, PARP1, PAX5, PAX6, PCBP1, PCBP2, PDCD1, PDCD1LG2, PDGFB, PIGM, PIK3CA, PINK1, PIP4K2A, PIP4K2B, PKLR, PLA2G2A, PLAAT3,
PLAT, PLCG2, PLEC, PLTP, PMM2, PNP, PNPLA2, PON1, POR, PPARG, PPP3CA, PPP3CB, PRDM1, PRDM2, PRKCD, PRKN, PRM2, PRNP, PROC, PROS1, PTEN, PTGS1, PTH, PVR, PXN,
PYCARD, RAC1, RAD51, RAD52, RAG2, RBM8A, RCOR1, RECQL4, REST, RGR, RPH3A, RPS6, SCO2, SDHA, SDHB, SECISBP2, SERPINA1, SGCA, SGCB, SGCD, SGCG, SHC1, SLC12A1, SLC25A29, SLC26A2,
SLC2A1, SLC38A2, SLC4A1, SLC5A5, SLC7A11, SMN1, SMPD1, SMPD2, SNCA, SNX12, SOAT2, SOCS1, SOCS3, SOX2, SP1, SP3, SPP1, SPTAN1, SRSF1, ST3GAL4, STAT1, STAT3, STK11, STX11, STX1A,
SYK, TACR1, TARBP2, TCF3, TEK, TERT, TFF3, TG, TGFB1, THBD, TLN1, TLR2, TLR4, TLR6, TNF, TNFRSF10B, TNFRSF1A, TNFRSF1B, TNFSF10, TP53, TP73, TPH2, TPI1, TPMT, TPP1,
TRAF6, TREM2, TRPM7, TTN, TYMS, TYROBP, UBE3A, UGT1A1, UGT2B17, UPB1, UTRN, VDR, VEGFA, VIPR1, WNK1, XIAP, XRCC1, XRCC4, YWHAB, ZAP70

Gene set: deficient
